# positive regulation of cell cycle G2/M phase transition

Organism: Rattus norvegicus
Source: Gene Ontology annotations
Aspect: biological process
Evidence codes: IBA biological aspect of ancestor; IEA electronic annotation; ISO sequence orthology; ISS sequence or structural similarity

Any signaling pathway that activates or increases the activity of a cell cycle cyclin-dependent protein kinase to modulate the switch from G2 phase to M phase of the cell cycle.

Genes annotated directly (6):
- Atad5 (ATPase family, AAA domain containing 5): involved in, ISO
- Cdc25a (cell division cycle 25A): involved in, IEA
- Cdc25b (cell division cycle 25B): involved in, IEA
- Cdc25c (cell division cycle 25C): involved in, IEA
- Dyrk3 (dual specificity tyrosine phosphorylation regulated kinase 3): involved in, ISS; IBA; ISO
- Npm1 (nucleophosmin 1): involved in, ISS; ISO

Further genes annotated to more specific terms (25):
- Rad51c (RAD51 paralog C)
- Rab11a (RAB11a, member RAS oncogene family)
- Stox1 (storkhead box 1)
- Pim1 (Pim-1 proto-oncogene, serine/threonine kinase)
- Brd4 (bromodomain containing 4)
- Cdk1 (cyclin-dependent kinase 1)
- Smarcd3 (SWI/SNF related BAF chromatin remodeling complex subunit D3)
- Fbxo5 (F-box protein 5)
- Ccnb1 (cyclin B1)
- Wnt10b (Wnt family member 10B)
- App (amyloid beta precursor protein)
- Mta3 (metastasis associated 1 family, member 3)
- Rrm1 (ribonucleotide reductase catalytic subunit M1)
- Sin3a (SIN3 transcription regulator family member A)
- Ccnd1 (cyclin D1)
- Dtl (denticleless E3 ubiquitin protein ligase adapter)
- Cdc7 (cell division cycle 7)
- Rad51b (RAD51 paralog B)
- Hspa2 (heat shock protein family A (Hsp70) member 2)
- Rrm2b (ribonucleotide reductase regulatory TP53 inducible subunit M2B)
- Pbx1 (PBX homeobox 1)
- Vps4b (vacuolar protein sorting 4 homolog B)
- Rcc2 (regulator of chromosome condensation 2)
- Camk2d (calcium/calmodulin-dependent protein kinase II delta)
- Cdk4 (cyclin-dependent kinase 4)

Identifier: GO:1902751
Synonyms: up regulation of cell cycle G2/M phase transition; up-regulation of cell cycle G2/M phase transition; upregulation of cell cycle G2/M phase transition
Parent terms: is a positive regulation of cell cycle phase transition; is a regulation of cell cycle G2/M phase transition
Regulates: positively regulates cell cycle G2/M phase transition
Child terms with annotated genes: positive regulation of G2/M transition of mitotic cell cycle (27); positive regulation of G2/MI transition of meiotic cell cycle (2)
